abolished protein-proline dihydroxylation during vegetative growth
Schizosaccharomyces pombe, PomBase single-locus phenotype annotations

A cellular process phenotype observed in the vegetative growth phase of the life cycle in which the dihydroxylation of one or more proline residues in specific proteins, or at specific protein sites, does not occur.

Identifier: FYPO:0006283
Synonyms: abolished protein-proline dioxygenation during vegetative growth; protein-proline dihydroxylation abolished during vegetative growth
Parent terms: is a abolished protein modification during vegetative growth

Genes whose perturbation gives this phenotype (1):
- ofd1 (2-oxoglutarate and Fe(2+) dioxygenase domain-containing protein 1): ofd1-H142A,D144A (amino_acid_mutation, Not assayed or wild type, Other) PMID:29083304; ofd1delta (deletion, Other) PMID:29083304
